# guanidinoacetate N-methyltransferase activity

Organism: Sus scrofa
Source: Gene Ontology annotations
Aspect: molecular function
Evidence codes: IBA biological aspect of ancestor; IEA electronic annotation

Catalysis of the reaction: S-adenosyl-L-methionine + guanidinoacetate = S-adenosyl-L-homocysteine + creatine + H+.

Genes annotated directly (1):
- GAMT (guanidinoacetate N-methyltransferase): enables, IEA; IBA

Identifier: GO:0030731
Parent terms: is a S-adenosylmethionine-dependent methyltransferase activity
